Organism: Homo sapiens
Source: Gene Ontology annotations
Aspect: molecular function
Evidence codes: EXP inferred from experiment; IBA biological aspect of ancestor; IEA electronic annotation; IMP mutant phenotype

Genes annotated directly (1):
- AMT: enables, EXP PMID:16051266; IMP PMID:16051266; IEA; IBA

GO term: aminomethyltransferase activity
Catalysis of the reaction: N(6)-[(R)-S(8)-aminomethyldihydrolipoyl]-L-lysyl-[protein] + (6S)-5,6,7,8-tetrahydrofolate = N(6)-[(R)-dihydrolipoyl]-L-lysyl-[protein] + (6R)-5,10-methylene-5,6,7,8-tetrahydrofolate + NH4+.
Identifier: GO:0004047
Parent terms: is a hydroxymethyl-, formyl- and related transferase activity
